Organism: Homo sapiens
Source: ScType database
Tissue: Immune_plus

Expressed markers (244):
ACAA1, ACP5, ACTN4, ACTR1A, ADORA2A, AGTRAP, ANKRD10, ANXA11, ANXA2, AP2M1, APLP2, APOBEC3C, APOBEC3G, ARHGAP9, ARHGEF6, ARPC1B, ARPC5L, ARRDC1, ATP5F1B, ATP5F1E, ATP6V0E1, ATP6V1E1, B4GALT1, BACC1, BANF1,
BATF, BIRC3, BST2, BUB3, C3AR1, CACYBP, CALM3, CAP1, CAST, CCND2, CCR4, CCR5, CCR8, CD27, CD58, CD7, CD74, CD79B, CDKN1B, CLIC1, CMC2, CMTM7, COX17, COX5A, COX6B1,
COX7A2L, CRADD, CRIP1, CSF1, CSF2RB, CST7, CTLA4, CTNNB1, CTSA, CTSC, CXCR3, CXCR6, CYTOR, DDB2, DGUOK, DPYSL2, DUSP16, DUSP4, EID1, EIF4A1, ELOB, EMP3, ENO1, EPS15, ERI1,
EXOSC7, FAM110A, FBXW5, FCRL3, FKBP1A, FOXP3, FTL, GABARAP, GABARAPL2, GALM, GATA3, GBP2, GBP4, GBP5, GCHFR, GLRX, GNG5, GNPTAB, GPS2, GPX1, HAPLN3, HERPUD1, HLA-DMA, HLA-DPA1, HLA-DRB1,
HPRT1, HSD17B10, HSPA1A, HTATIP2, ICOS, IFI6, IKZF2, IL10RA, IL1R2, IL2RA, IL2RB, IL2RG, IL32, IRF2, IRF9, ISG15, ISG20, KCNN4, LAIR2, LASP1, LGALS1, LGALS3, LSP1, LTB, LY6E,
MAGEH1, MAPKAPK3, MGAT1, MRPL36, MRPS6, MRPS7, MX1, MYL6, MYO1G, NAMPT, NCF4, NDUFA11, NDUFA13, NDUFA3, NDUFB10, NDUFB8, NDUFV2, NEMF, NFKBIZ, NOP10, OAS1, OCIAD2, OTUB1, OTUD5, OVCA2,
PAIP2, PARK7, PBXIP1, PDIA6, PEBP1, PELI1, PGK1, PHLDA1, PHTF2, PIM2, PIP4K2C, PLD3, PLP2, PMAIP1, PPP2R1A, PRDM1, PRDX3, PRDX5, PRDX6, PRF1, PRNP, PSMA1, PSMA5, PSMB1, PSMB3,
PSMD2, PTPN1, PTPN7, PTTG1, RAC2, RAP1A, REC8, REREP3, RFK, RHOC, RHOF, RNF213, RPS27L, RTKN2, S100A4, S100A6, SAMD9, SAMSN1, SAT1, SDC4, SDF2L1, SDF4, SELPLG, SERPINB9, SFT2D1,
SH2D2A, SHMT2, SLAMF1, SNX10, SNX5, SOD1, SPPL2A, SQSTM1, STAM, STAT1, STING1, SUMO2, SYNGR2, TANK, TAP1, TARDBP, TFRC, TIGIT, TMED9, TMEM60, TMSB10, TNFRSF18, TNFRSF1B, TNFRSF4, TNFRSF9,
TPI1, TPM3, TPM4, TPP1, TRAPPC1, TUBB, TWF2, TXN, TYMP, U2AF1L4, UBA1, UBE2B, UGP2, VCP, VDAC2, VDR, WDR1, WSB1, YWHAE

Cell type: Treg (SC), Immune_plus
